Kinase: CSNK1D (casein kinase 1 delta)
Species: Homo sapiens
Database: KEA3, STRING.bind library
Content: physical partners from STRING

Interacting proteins (230):
A1BG-AS1, ACTR1A, AHI1, AJUBA, AKAP9, ALMS1, ANKLE2, AURKA, AXIN1, AXIN2, B9D1, B9D2, BMAL1, BORA, BTRC, BYSL, C2CD3, CC2D2A, CCP110, CDK1, CDK11A, CDK11B, CDK5RAP2, CEP131, CEP135,
CEP152, CEP162, CEP164, CEP192, CEP250, CEP290, CEP41, CEP43, CEP57, CEP63, CEP70, CEP72, CEP76, CEP78, CEP83, CEP89, CEP97, CETN2, CKAP5, CLASP1, CLOCK, CNTRL, CPAP, CRY1, CRY2,
CSNK1A1, CSNK1A1L, CSNK1E, CTNNB1, DCHS1, DCHS2, DCTN2, DCTN3, DVL1, DVL2, DVL3, DYNC1H1, DYNC1I2, DYNLL1, ELP3, FAT1, FAT3, FAU, FBF1, FBXW11, FZD1, FZD10, FZD2, FZD4, FZD5,
FZD6, FZD7, FZD8, FZD9, GLI1, GLI2, GLI3, GRK2, GRK3, GSK3A, GSK3B, HAUS1, HAUS2, HAUS3, HAUS4, HAUS5, HAUS6, HAUS7, HAUS8, HMMR, HSP90AA1, IQCB1, KIF24, LTV1, MAPRE1,
MARK4, MKS1, MZT1, MZT2A, MZT2B, NDE1, NEDD1, NEK2, NFYA, NINL, NME7, NOB1, NPAS2, NPHP1, NPHP4, NUMA1, ODF2, OFD1, PAFAH1B1, PCM1, PCNT, PER1, PER2, PER3, PLK1,
PLK4, PNO1, PPP1CA, PPP1CB, PPP1CC, PPP2CA, PPP2CB, PPP2R1A, PPP2R2A, PPP2R2B, PPP2R2C, PPP2R2D, PRKACA, PRKACB, PRKACG, PRKAR1A, PRKAR2B, RAB11A, RAB3IP, RIOK1, RIOK2, RPGRIP1L, RPP14, RPP21, RPP25,
RPP30, RPP38, RPP40, RPS10, RPS11, RPS12, RPS13, RPS14, RPS15, RPS15A, RPS16, RPS17, RPS18, RPS19, RPS2, RPS20, RPS21, RPS23, RPS24, RPS25, RPS26, RPS27, RPS27A, RPS27L, RPS28,
RPS29, RPS3, RPS3A, RPS4X, RPS5, RPS6, RPS7, RPS8, RPS9, RPSA, SCLT1, SDCCAG8, SFI1, SMAD2, SMAD3, SNAPIN, SSNA1, STK36, TCTN1, TCTN2, TCTN3, TIMELESS, TMEM216, TMEM67, TPX2,
TSR1, TTBK2, TUBA1A, TUBA1B, TUBA1C, TUBA3C, TUBA3D, TUBA3E, TUBA4A, TUBB, TUBB2A, TUBB2B, TUBB4A, TUBB4B, TUBB8, TUBB8B, TUBD1, TUBG1, TUBG2, TUBGCP2, TUBGCP3, TUBGCP4, TUBGCP5, TUBGCP6, YWHAB,
YWHAE, YWHAG, YWHAH, YWHAQ, YWHAZ
